Organism: Rattus norvegicus
Source: miEAA, GO Annotations indirect mature

microRNAs (3):
rno-let-7a-5p rno-miR-1-3p rno-miR-181d-3p

microRNA set: detection of calcium ion (GO:0005513)
